Organism: Homo sapiens
Source: Enrichr library Virus-Host PPI P-HIPSTer 2020
Set type: human proteins that interact, or are predicted to interact, with a virus or viral protein
Resource: http://phipster.org/

Genes (41):
- ATM (ATM serine/threonine kinase)
- BRCA1 (BRCA1 DNA repair associated)
- C4BPB (complement component 4 binding protein beta)
- CD101 (CD101 molecule)
- CD55 (CD55 molecule (Cromer blood group))
- CD8A (CD8 subunit alpha)
- CD8B (CD8 subunit beta)
- CFH (complement factor H)
- CFHR1 (complement factor H related 1)
- CFHR2 (complement factor H related 2)
- CFHR3 (complement factor H related 3)
- CFHR4 (complement factor H related 4)
- CFHR5 (complement factor H related 5)
- CSMD1 (CUB and Sushi multiple domains 1)
- CSMD2 (CUB and Sushi multiple domains 2)
- CSNK2A1 (casein kinase 2 alpha 1)
- DNAL4 (dynein axonemal light chain 4)
- DYNLL1 (dynein light chain LC8-type 1)
- DYNLL2 (dynein light chain LC8-type 2)
- EP300 (EP300 lysine acetyltransferase)
- FBLN7 (fibulin 7)
- FN1 (fibronectin 1)
- GRB2 (growth factor receptor bound protein 2)
- HAPLN1 (hyaluronan and proteoglycan link protein 1)
- ICAM1 (intercellular adhesion molecule 1)
- ICOS (inducible T cell costimulator)
- IGSF3 (immunoglobulin superfamily member 3)
- JAML (junction adhesion molecule like)
- MPZL3 (myelin protein zero like 3)
- NMT1 (N-myristoyltransferase 1)
- NPM1 (nucleophosmin 1)
- SCN2B (sodium voltage-gated channel beta subunit 2)
- SELP (selectin P)
- SRC (SRC proto-oncogene, non-receptor tyrosine kinase)
- SRPX (sushi repeat containing protein X-linked)
- STAT3 (signal transducer and activator of transcription 3)
- SUMO2 (small ubiquitin like modifier 2)
- SVEP1 (sushi, von Willebrand factor type A, EGF and pentraxin domain containing 1)
- TIMD4 (T cell immunoglobulin and mucin domain containing 4)
- VCAM1 (vascular cell adhesion molecule 1)
- VSTM2B (V-set and transmembrane domain containing 2B)

Set: Human rhinovirus B3 1C (VP3)
